Ovarian Germ Cell Tumor
Homo sapiens, DisGeNET, all sources

UMLS: C0238324
Class: Neoplastic Process

Score 0.3 or more (1):
KIT

Score below 0.1, mostly text-mined (5):
- IGHV1-12 (immunoglobulin heavy variable 1-12 (pseudogene))
- BCL2 (BCL2 apoptosis regulator)
- BRCA2 (BRCA2 DNA repair associated)
- PTEN (phosphatase and tensin homolog)
- TP53 (tumor protein p53)
